Organism: Homo sapiens
Source: miEAA, NPInter mature

microRNAs (17):
hsa-miR-182-3p, hsa-miR-181a-3p, hsa-miR-20b-3p, hsa-miR-148b-3p, hsa-miR-892b, hsa-miR-377-3p, hsa-miR-4262, hsa-miR-624-3p, hsa-miR-181d-5p, hsa-miR-216a-3p, hsa-miR-181c-3p, hsa-miR-152-3p, hsa-miR-342-3p, hsa-miR-337-3p, hsa-miR-181b-5p, hsa-miR-603, hsa-miR-4277

microRNA set: GOLGA7B
